Organism: Homo sapiens
Source: Harmonizome
Gene-disease associations curated from genetic association studies

## vertebral fracture
Broken bones in the vertebral column. (Experimental Factor Ontology, EFO_0003902)
Genes: VDR

## autism spectrum disorder
A pervasive developmental disorder that is a spectrum of psychological conditions. The disease has_symptom widespread abnormalities of social interactions and communication, has_symptom severely restricted interests and has_symptom highly repetitive behavior. (Human Disease Ontology, DOID_0060041)
Genes: EN2

## focal segmental glomsclerosis; glomerulosclerosis, focal segmental; hypertension; kidney diseases
disease cluster belonging to disease group unknown (Genetic Association Database)
Genes: AGTR1

## chromosome aberrations; chromosome deletion; dystonia; myoclonus
disease cluster belonging to disease group other (Genetic Association Database)
Genes: SGCE

## hypertension, portal; liver cirrhosis
disease cluster belonging to disease group unknown (Genetic Association Database)
Genes: ADRB2

## severe photoaging of facial skin
disease cluster belonging to disease group aging (Genetic Association Database)
Genes: MC1R

## atherosclerosis, coronary; lipids
disease cluster belonging to disease group cardiovascular (Genetic Association Database)
Genes: SREBF1

## mild and severe substance abuse
disease cluster belonging to disease group other (Genetic Association Database)
Genes: NAT1

## atherosclerosis; cardiovascular diseases;
disease cluster belonging to disease group cardiovascular (Genetic Association Database)
Genes: PON1

## hypertension; nephrosclerosis
disease cluster belonging to disease group cardiovascular (Genetic Association Database)
Genes: ADRB1, CYP4A11

## liver toxicity
disease cluster belonging to disease group other (Genetic Association Database)
Genes: UGT1A

## kaposi sarcoma; sarcoma, kaposi
disease cluster belonging to disease group unknown (Genetic Association Database)
Genes: IL6, VEGFA

## albuminuria; cardiovascular diseases; hypertension
disease cluster belonging to disease group cardiovascular (Genetic Association Database)
Genes: GNB3

## critical illness
Genes: HMOX1

## apraxias
Genes: FOXP1

## global gene expression
disease cluster belonging to disease group other (Genetic Association Database)
Genes: GSTM1, UGT1A1

## psychoses
disease cluster belonging to disease group psych (Genetic Association Database)
Genes: SLC6A4

## amyloid beta-peptides
disease cluster belonging to disease group neurological (Genetic Association Database)
Genes: CYP19A1, TOMM40

## pregnancy-associated venous thromboembolism
disease cluster belonging to disease group other (Genetic Association Database)
Genes: F2, F5

## budd-chiari syndrome; pregnancy complications, hematologic; thrombophilia
disease cluster belonging to disease group unknown (Genetic Association Database)
Genes: F5

## hepatitis b vaccination
disease cluster belonging to disease group immune (Genetic Association Database)
Genes: HLA-DQA1, HLA-DQB1, HLA-DRB1

## epilepsy, post-traumatic; seizures
disease cluster belonging to disease group neurological (Genetic Association Database)
Genes: APOE

## suicide, alcohol-dependent
disease cluster belonging to disease group psych (Genetic Association Database)
Genes: SLC6A4

## idiopathic environmental intolerance
disease cluster belonging to disease group other (Genetic Association Database)
Genes: CCKBR

## melanoma; neoplasms
disease cluster belonging to disease group cancer (Genetic Association Database)
Genes: GNAQ

## triglycerides; atherosclerosis, coronary
disease cluster belonging to disease group metabolic (Genetic Association Database)
Genes: APOA5, APOC3

## fish eye disease
Fish eye disease (FED) is a form of genetic LCAT (lecithin-cholesterol acyltransferase) deficiency (see this term) characterized clinically by corneal opacifications, and biochemically by significantly reduced HDL cholesterol and partial LCAT enzyme deficiency. (Orphanet Rare Disease Ontology, Orphanet_79292)
Genes: LCAT

## addison disease; autoimmune diseases
disease cluster belonging to disease group immune (Genetic Association Database)
Genes: HLA-DQA1, HLA-DQB1, HLA-DRB1

## hla-dqa1 differential expression
disease cluster belonging to disease group other (Genetic Association Database)
Genes: HLA-DQA1

## hereditary hemorrhagic telangiectasia
An autosomal dominant disease characterized by the presence of multiple arteriovenous malformations that lack intervening capillaries and result in direct connections between arteries and veins. (Human Disease Ontology, DOID_1270)
Genes: ENG


Collection: GAD Gene-Disease Associations
